Disease: Migrating partial seizures in infancy
Species: Homo sapiens
Database: DisGeNET, all sources
UMLS: C3494976
Class: Disease or Syndrome

Score 0.3 or more (1):
KCNT1

Score below 0.1, mostly text-mined (10):
- IDUA (alpha-L-iduronidase)
- SLC25A22 (solute carrier family 25 member 22)
- CLCN2 (chloride voltage-gated channel 2)
- INSR (insulin receptor)
- KCNQ2 (potassium voltage-gated channel subfamily Q member 2)
- KCNQ3 (potassium voltage-gated channel subfamily Q member 3)
- SCN1A (sodium voltage-gated channel alpha subunit 1)
- SCN2A (sodium voltage-gated channel alpha subunit 2)
- SCN8A (sodium voltage-gated channel alpha subunit 8)
- PLCB1 (phospholipase C beta 1)
